microRNA set: Phosphorylation of CD3 and TCR zeta chains
Species: Homo sapiens
Database: miEAA, miRPathDB Reactome mature

microRNAs (4):
hsa-miR-597-5p hsa-miR-592 hsa-miR-4748 hsa-miR-4464
